Organism: Homo sapiens
Source: Enrichr library Transcription Factor PPIs
Set type: proteins that physically interact with the named protein or belong to its complex

Genes (26):
ARID1A, ARID2, BRD7, CBX4, CDK2, CTCF, GATAD2A, KLC3, MTA1, MTA2, NLK, OLIG1, PBRM1, PPARG, SALL3, SIRT7, SMARCA4, SMARCC1, SMARCC2, SMARCE1, SOX2, SUMO2, TERF2, UBC, VARS1,
ZBTB20

Gene set: CHD7
